Organism: Homo sapiens
Source: Enrichr library Orphanet Augmented 2021
Set type: genes associated with a disease
Resource: http://www.orphadata.org/

Genes (101):
ABCE1, ACTL6A, API5, BTF3, BZW1, CAPRIN1, CBX3, CCT8, CDC23, CKAP2, CNOT6, CPSF3, CSE1L, DDX21, DEK, DENR, DHX15, DHX9, EEF1A1, EFTUD2, EIF3E, EIF4G2, EIF4H, ERH, EWSR1,
G3BP1, GART, GDI2, H2AZ1, HMGN1, HMGN2, HNRNPC, HNRNPF, HNRNPK, HNRNPM, HNRNPR, HSP90AB1, ILF2, ILF3, KARS1, KHDRBS1, KPNB1, MAPRE1, NAA50, NCBP2, NDC1, NOL11, NONO, NPM1, NUDT21,
NUP107, NUP160, PA2G4, POLR2B, PPIA, PPM1G, PPP1CC, PRPF4, PRPF40A, PSMA4, PTGES3, PTMA, RAN, RBBP4, RBBP7, RBM12, RBM8A, RBMX, RPL4, RPL6, SAE1, SERBP1, SET, SF3A3, SF3B3,
SMARCA5, SMARCE1, SNW1, SRP72, SRSF3, SUMO2, SUPT16H, TCEA1, TFAM, THRAP3, TMPO, TNPO3, TSN, TUBB, UBA2, USP1, VCP, XPO1, XRCC5, XRCC6, XRN2, YME1L1, YTHDF2, YWHAQ, ZNF146,
ZWILCH

Gene set: Neurodevelopmental disorder-craniofacial dysmorphism-cardiac defect-skeletal anomalies syndrome due to 9q21.3 microdeletion ORPHA:352665
